# SW982

Organism: Homo sapiens
Source: Harmonizome dataset GDSC Cell Line Gene Expression Profiles
Set type: cell line
Association: gene-cell line associations by differential expression of gene across cell lines
Measurement: gene expression by microarray

disease: synovial sarcoma (Cell Line Ontology, CLO_0009206)

High expression (60):
- PDLIM7 (PDZ and LIM domain 7)
- SOCS5 (suppressor of cytokine signaling 5)
- ADAM19 (ADAM metallopeptidase domain 19)
- ADGRF5 (adhesion G protein-coupled receptor F5)
- TLN1 (talin 1)
- TNFSF4 (TNF superfamily member 4)
- TBC1D17 (TBC1 domain family member 17)
- AFAP1 (actin filament associated protein 1)
- CCL2 (C-C motif chemokine ligand 2)
- SFRP1 (secreted frizzled related protein 1)
- SSH1 (slingshot protein phosphatase 1)
- CAPZB (capping actin protein of muscle Z-line subunit beta)
- TRIM62 (tripartite motif containing 62)
- OXTR (oxytocin receptor)
- ILK (integrin linked kinase)
- GNAI2 (G protein subunit alpha i2)
- DTWD1 (DTW motif tRNA-uridine aminocarboxypropyltransferase 1)
- MXRA8 (matrix remodeling associated 8)
- ABI3BP (ABI family member 3 binding protein)
- SULF1 (sulfatase 1)
- ANPEP (alanyl aminopeptidase, membrane)
- RARB (retinoic acid receptor beta)
- AK5 (adenylate kinase 5)
- PLIN3 (perilipin 3)
- HAB1
- TAGLN (transgelin)
- SMAD3 (SMAD family member 3)
- MYH9 (myosin heavy chain 9)
- TRAM2 (translocation associated membrane protein 2)
- BDKRB2 (bradykinin receptor B2)
- THBS1 (thrombospondin 1)
- ATP10D (ATPase phospholipid transporting 10D (putative))
- THBS2 (thrombospondin 2)
- TRHDE (thyrotropin releasing hormone degrading enzyme)
- SMTN (smoothelin)
- RCAN2 (regulator of calcineurin 2)
- PIP5K1C (phosphatidylinositol-4-phosphate 5-kinase type 1 gamma)
- CNN2 (calponin 2)
- GLB1L (galactosidase beta 1 like)
- EMILIN1 (elastin microfibril interfacer 1)
- EFEMP2 (EGF-like fibulin extracellular matrix protein 2)
- ENG (endoglin)
- COLEC12 (collectin subfamily member 12)
- ARHGAP22 (Rho GTPase activating protein 22)
- ZYX (zyxin)
- COL13A1 (collagen type XIII alpha 1 chain)
- MGAT1 (alpha-1,3-mannosyl-glycoprotein 2-beta-N-acetylglucosaminyltransferase)
- DNMBP (dynamin binding protein)
- FRMD4A (FERM domain containing 4A)
- PDGFRB (platelet derived growth factor receptor beta)
- TGM2 (transglutaminase 2)
- PKD2 (polycystin 2, transient receptor potential cation channel)
- FLT1 (fms related receptor tyrosine kinase 1)
- PAPPA (pappalysin 1)
- TRPC4AP (transient receptor potential cation channel subfamily C member 4 associated protein)
- CAVIN3 (caveolae associated protein 3)
- RCN3 (reticulocalbin 3)
- MYL9 (myosin light chain 9)
- MFAP2 (microfibril associated protein 2)
- ESM1 (endothelial cell specific molecule 1)

Low expression (132):
ACTR3B EML4 RAB9BP1 IPCEF1 ITIH2 ZNF480 SEC14L5 AMBP IL23A PARD6A IL36A RFX3 SCGB1A1 PTPRCAP ACSL6 LAMC3 EAF2 NSUN7 RPRM FRMD1 PLCB2 FSHB LHCGR ADAM20 SIGLEC5
SMARCA2 H2BC17 CD3G ABCC9 CDK18 SLC8A1 LRPPRC FXYD3 ACTN2 SPAM1 IKZF5 KIR3DL2 FCGR1A SPINK2 CCAR2 PCSK5 MAGEF1 ELP3 BAIAP2L2 ZSCAN32 IGSF9B CCDC82 PNMT ZIC3 HAP1
DDX43 EFNA3 EXOC6B C8G GHSR MLLT1 CCDC51 FGF6 AVIL GDPD3 IL2RA LHX5 ACSM3 LRP2 SAMHD1 MED31 H2BC3 APOBEC1 RPS6KA1 PTENP1 SMPDL3B SEMA7A ADCY1 SULT2A1 RGS9
DLGAP2 GCKR MLLT10 SIT1 CABP2 VGLL1 IARS1 BFSP2 CNTN1 KRT35 PITX3 NFIB CYP2F1 B3GAT1 SYT5 BSN OVOL1 BANK1 SOX10 KCNK13 DDC KCNAB3 RXFP3 FGF18 APLNR
IL20RA ARSA BICDL1 NUS1P3 TMEM92 CYB5R4 ZNF263 GPRC5C PLAGL2 USP11 XK STAR RPL30 PHF7 CDH22 OTOF PPP1R3C CXCL5 CAPG HSPD1 GYPA MACO1 TLE6 EPPK1 GIMAP4
STXBP2 PSPN HAVCR1 HMX1 AK2 PPFIA2 CALY
